microRNA set: ZEB2
Species: Homo sapiens
Database: miEAA, NPInter mature

microRNAs (165):
hsa-miR-10b-3p, hsa-miR-1224-3p, hsa-miR-1245a, hsa-miR-125a-3p, hsa-miR-1282, hsa-miR-1283, hsa-miR-1284, hsa-miR-1304-5p, hsa-miR-130a-3p, hsa-miR-130b-3p, hsa-miR-134-5p, hsa-miR-135a-5p, hsa-miR-135b-3p, hsa-miR-136-3p, hsa-miR-138-2-3p, hsa-miR-140-3p, hsa-miR-142-3p, hsa-miR-144-3p, hsa-miR-147a, hsa-miR-148a-3p, hsa-miR-148b-3p, hsa-miR-152-3p, hsa-miR-153-3p, hsa-miR-15b-3p, hsa-miR-187-3p,
hsa-miR-1909-3p, hsa-miR-198, hsa-miR-199b-5p, hsa-miR-19a-3p, hsa-miR-19b-1-5p, hsa-miR-19b-2-5p, hsa-miR-200a-3p, hsa-miR-200b-3p, hsa-miR-200c-3p, hsa-miR-203a-3p, hsa-miR-205-3p, hsa-miR-2054, hsa-miR-208a-3p, hsa-miR-208b-3p, hsa-miR-20a-3p, hsa-miR-20b-3p, hsa-miR-21-3p, hsa-miR-2115-3p, hsa-miR-219a-1-3p, hsa-miR-221-3p, hsa-miR-222-3p, hsa-miR-223-3p, hsa-miR-224-3p, hsa-miR-28-3p, hsa-miR-29b-1-5p,
hsa-miR-300, hsa-miR-301a-3p, hsa-miR-301b-3p, hsa-miR-30e-3p, hsa-miR-3118, hsa-miR-3119, hsa-miR-3125, hsa-miR-3133, hsa-miR-3139, hsa-miR-3140-3p, hsa-miR-3142, hsa-miR-3148, hsa-miR-3149, hsa-miR-3153, hsa-miR-3158-3p, hsa-miR-3160-3p, hsa-miR-3164, hsa-miR-3171, hsa-miR-3174, hsa-miR-3188, hsa-miR-320a-3p, hsa-miR-320b, hsa-miR-320c, hsa-miR-320d, hsa-miR-320e,
hsa-miR-325, hsa-miR-338-3p, hsa-miR-33a-3p, hsa-miR-33b-3p, hsa-miR-340-3p, hsa-miR-345-5p, hsa-miR-3666, hsa-miR-369-3p, hsa-miR-370-3p, hsa-miR-376c-3p, hsa-miR-377-3p, hsa-miR-380-3p, hsa-miR-381-3p, hsa-miR-382-3p, hsa-miR-384, hsa-miR-409-3p, hsa-miR-410-3p, hsa-miR-411-3p, hsa-miR-412-3p, hsa-miR-4269, hsa-miR-4289, hsa-miR-429, hsa-miR-4295, hsa-miR-4305, hsa-miR-4307,
hsa-miR-4315, hsa-miR-4327, hsa-miR-4328, hsa-miR-448, hsa-miR-450b-3p, hsa-miR-452-3p, hsa-miR-454-3p, hsa-miR-4782-3p, hsa-miR-488-3p, hsa-miR-495-3p, hsa-miR-497-3p, hsa-miR-499a-3p, hsa-miR-507, hsa-miR-508-3p, hsa-miR-513a-3p, hsa-miR-516a-3p, hsa-miR-516b-3p, hsa-miR-519a-3p, hsa-miR-519b-3p, hsa-miR-519c-3p, hsa-miR-520d-3p, hsa-miR-520f-3p, hsa-miR-522-3p, hsa-miR-524-3p, hsa-miR-548d-3p,
hsa-miR-548k, hsa-miR-548m, hsa-miR-548p, hsa-miR-548v, hsa-miR-550a-3p, hsa-miR-552-3p, hsa-miR-557, hsa-miR-561-3p, hsa-miR-562, hsa-miR-5688, hsa-miR-577, hsa-miR-582-3p, hsa-miR-583, hsa-miR-586, hsa-miR-590-3p, hsa-miR-593-3p, hsa-miR-599, hsa-miR-600, hsa-miR-614, hsa-miR-624-3p, hsa-miR-640, hsa-miR-641, hsa-miR-643, hsa-miR-644a, hsa-miR-647,
hsa-miR-655-3p, hsa-miR-664a-3p, hsa-miR-6766-3p, hsa-miR-7-2-3p, hsa-miR-708-3p, hsa-miR-758-3p, hsa-miR-759, hsa-miR-767-3p, hsa-miR-876-3p, hsa-miR-888-3p, hsa-miR-889-3p, hsa-miR-921, hsa-miR-93-3p, hsa-miR-936, hsa-miR-944
